Organism: Homo sapiens
Source: Harmonizome dataset GeneRIF Biological Term Annotations
Set type: biological term
Association: gene-biological term associations from literature-supported statements describing functions of genes
Measurement: association by literature curation

Genes (110):
TNFRSF10B, GSTM1, EPHA2, S100A1, GSTT1, KRT7, BRCA1, MUTYH, PDGFRA, AKT1, CLDN4, JAK2, CDKN2A, WWOX, XRCC3, PGA3, MIR200A, GSTP1, NANOG, MAPT, FGFR1, SRPX2, MDM2, TLR3, PAK1,
TP53, JAZF1, GPT, EP300, ALDH1A1, GLUL, BCL2L11, CXCL16, KRT19, SREBF1, MIR126, STAT5A, RSF1, CHD5, CTLA4, BCL2, BIRC5, CD27, THBS1, TMPRSS4, PNPLA3, BRAF, CLDN3, HILPDA, PLIN2,
CD38, FBN2, FOXP1, IFNL3, MCM2, PDGFRB, KIT, E2F3, VDR, BRCA2, HDAC2, EMSY, NRAS, ABCB1, CR1, GAB2, SMARCE1, LCN2, SEMA3B, SUZ12, ACTN4, MYCN, CXCR4, MMP2, MYC,
SLC2A1, POU5F1, WFDC2, PTGS2, CACNA1E, SMARCA2, BCL6, NPHS2, BAX, FBXW7, PGC, SIX2, HIF1A, HDAC3, GAST, ROS1, CLDN8, CD9, EGFR, TTF1, ERBB2, HDAC1, PAX2, ALK, CASR,
NDRG2, CD34, PRL, TFE3, ASPSCR1, HLA-G, NUP88, CD44, NPHS1, SERPINA12

Gene set: histology
